GO term: receptor tyrosine kinase-like orphan receptor binding
Species: Macaca mulatta
Database: Gene Ontology annotations
Description: Binding to a receptor tyrosine kinase-like orphan receptor (Ror).
Identifier: GO:0005115
Parent terms: is a signaling receptor binding
Aspect: molecular function
Evidence codes: IEA electronic annotation

Genes annotated directly (1):
- WNT5A (Wnt family member 5A): enables, IEA
